Organism: Homo sapiens
Source: DisGeNET, all sources
Class: Neoplastic Process

Score 0.1 to 0.3 (1):
CDH1

Score below 0.1, mostly text-mined (24):
- ERBB2 (erb-b2 receptor tyrosine kinase 2)
- ESR1 (estrogen receptor 1)
- PGR (progesterone receptor)
- APC (APC regulator of Wnt signaling pathway)
- BRCA1 (BRCA1 DNA repair associated)
- BRCA2 (BRCA2 DNA repair associated)
- CEACAM5 (CEA cell adhesion molecule 5)
- CTNND2 (catenin delta 2)
- DACH1 (dachshund family transcription factor 1)
- EGFR (epidermal growth factor receptor)
- FHIT (fragile histidine triad diadenosine triphosphatase)
- HMGA1 (high mobility group AT-hook 1)
- HTC2 (hypertrichosis 2 (generalized, congenital))
- IL10 (interleukin 10)
- MUC1 (mucin 1, cell surface associated)
- PIK3CA (phosphatidylinositol-4,5-bisphosphate 3-kinase catalytic subunit alpha)
- TFAP2B (transcription factor AP-2 beta)
- TP53 (tumor protein p53)
- VWF (von Willebrand factor)
- LILRB2 (leukocyte immunoglobulin like receptor B2)
- DKK3 (dickkopf Wnt signaling pathway inhibitor 3)
- VTCN1 (V-set domain containing T cell activation inhibitor 1)
- DNER (delta/notch like EGF repeat containing)
- BCAR4 (breast cancer anti-estrogen resistance 4)

Disease: Breast cancer, lobular
UMLS: C3549742
